RNA polymerase II CTD heptapeptide repeat S7 phosphatase activity
Bos taurus, Gene Ontology annotations

Catalysis of the reaction: RNA polymerase II large subunit CTD heptapeptide repeat--phospho-L-serine (consensus YSPTSPS)(position 7) + H2O = RNA polymerase II large subunit + phosphate.

Identifier: GO:0180008
Synonyms: RNA polymerase II C-terminal domain S7 phosphatase activity
Parent terms: is a RNA polymerase II CTD heptapeptide repeat phosphatase activity
Aspect: molecular function
Evidence codes: IEA electronic annotation; ISS sequence or structural similarity

Genes annotated directly (1):
- PPP2CA (protein phosphatase 2 catalytic subunit alpha): enables, ISS; IEA
